reproductive structure development
Rattus norvegicus, Gene Ontology annotations

The reproductive developmental process whose specific outcome is the progression of somatic structures that will be used in the process of creating new individuals from one or more parents, from their formation to the mature structures.

Identifier: GO:0048608
Parent terms: is a developmental process involved in reproduction; is a anatomical structure development; part of reproductive system development
Child terms with annotated genes: gonad development (344); prostate gland development (55); genitalia development (54); uterus development (31); oviduct development (7); cervix development (2); seminal vesicle development (3); seminiferous tubule development (28); baculum development (1)
Aspect: biological process
Further genes annotated only to more specific terms: 420
Evidence codes: IEA electronic annotation; ISO sequence orthology; ISS sequence or structural similarity

Genes annotated directly (2):
- Notch1 (notch receptor 1): involved in, IEA
- Tcf21 (transcription factor 21): acts upstream of or within, ISO | involved in, ISS

Genes annotated directly: acts upstream of or within, ISO (10):
- Ahr (aryl hydrocarbon receptor)
- Ar (androgen receptor)
- Dicer1 (dicer 1 ribonuclease III)
- Dlg1 (discs large MAGUK scaffold protein 1)
- Fgfr2 (fibroblast growth factor receptor 2)
- Fkbp4 (FKBP prolyl isomerase 4)
- Gdf7 (growth differentiation factor 7)
- Hnf1a (HNF1 homeobox A)
- Rarg (retinoic acid receptor, gamma)
- Slc22a5 (solute carrier family 22 member 5)
